KAT7 (Homo sapiens): relations recorded in MSigDB transcription factor motif sets

KAT7 has its expression controlled by CEBPA; CUX1; E4F1; EGR1; EGR4; ELK1; FOXO4; GATA1; GCM1; GTF3A; LEF1; NRF1; REL; RELA; SP1; SREBF1; TBP; TCF3; YY1.